# decreased circulating cortisol level

Organism: Rattus norvegicus
Source: Rat Genome Database, Mammalian Phenotype annotations

less than the normal blood concentration of the principal glucocorticoid produced by the zona fasciculata of the adrenal cortex within the adrenal gland and released in response to stress and a low level of blood glucose

Genes whose perturbation gives this phenotype (1):
- C3 (complement C3): PMID:30256128

Identifier: MP:0014162
Parent terms: is a abnormal circulating cortisol level
